# Increased total eosinophil count

Organism: Homo sapiens
Source: Human Phenotype Ontology gene annotations

Increased count of eosinophils in the blood.

Genes with this phenotype in their diseases (61):
- ADA (adenosine deaminase): Omenn syndrome (ORPHA:39041, frequent); severe combined immunodeficiency, autosomal recessive, T cell-negative, B cell-negative, NK cell-negative, due to adenosine deaminase deficiency (OMIM:102700, 1/1)
- ASXL1 (ASXL transcriptional regulator 1): Systemic mastocytosis with associated hematologic neoplasm (ORPHA:98849, frequent)
- BCL11B (BCL11 transcription factor B): immunodeficiency 49 (OMIM:617237); intellectual developmental disorder with speech delay, dysmorphic facies, and t-cell abnormalities (OMIM:618092, 4/10)
- BTNL2 (butyrophilin like 2): Sarcoidosis (ORPHA:797, very rare)
- CAPN3 (calpain 3): autosomal recessive limb-girdle muscular dystrophy type 2A (OMIM:253600, 3/6)
- CARD11 (caspase recruitment domain family member 11): immunodeficiency 11b with atopic dermatitis (OMIM:617638, 6/7)
- CASP10 (caspase 10): Autoimmune lymphoproliferative syndrome (ORPHA:3261, occasional); autoimmune lymphoproliferative syndrome type 2A (OMIM:603909)
- CD247 (CD247 molecule): T-B+NK+ severe combined immunodeficiency due to CD3delta/CD3epsilon/CD3zeta deficiency (ORPHA:169160, occasional); immunodeficiency 25 (OMIM:610163, 1/1)
- CD3D (CD3 delta subunit of T-cell receptor complex): T-B+NK+ severe combined immunodeficiency due to CD3delta/CD3epsilon/CD3zeta deficiency (ORPHA:169160, occasional)
- CD3E (CD3 epsilon subunit of T-cell receptor complex): T-B+NK+ severe combined immunodeficiency due to CD3delta/CD3epsilon/CD3zeta deficiency (ORPHA:169160, occasional)
- CDSN (corneodesmosin): peeling skin syndrome 1 (OMIM:270300, 2/2)
- CHD7 (chromodomain helicase DNA binding protein 7): Omenn syndrome (ORPHA:39041, frequent)
- CLPB (ClpB family mitochondrial disaggregase): Autosomal dominant severe congenital neutropenia (ORPHA:486, occasional)
- DCLRE1C (DNA cross-link repair 1C): Omenn syndrome (ORPHA:39041, frequent); Omenn syndrome (OMIM:603554, 3/3); severe combined immunodeficiency due to DCLRE1C deficiency (OMIM:602450, 1/1)
- DOCK8 (dedicator of cytokinesis 8): combined immunodeficiency due to DOCK8 deficiency (OMIM:243700, 10/11)
- ELANE (elastase, neutrophil expressed): Autosomal dominant severe congenital neutropenia (ORPHA:486, occasional); severe congenital neutropenia 1 (OMIM:202700)
- EXTL3 (exostosin like glycosyltransferase 3): immunoskeletal dysplasia with neurodevelopmental abnormalities (OMIM:617425, 3/9)
- FAS (Fas cell surface death receptor): Autoimmune lymphoproliferative syndrome (ORPHA:3261, occasional); autoimmune lymphoproliferative syndrome type 1 (OMIM:601859)
- FASLG (Fas ligand): Autoimmune lymphoproliferative syndrome (ORPHA:3261, occasional); autoimmune lymphoproliferative syndrome type 1 (OMIM:601859)
- FOXP3 (forkhead box P3): immune dysregulation-polyendocrinopathy-enteropathy-X-linked syndrome (OMIM:304790)
- GFI1 (growth factor independent 1 transcriptional repressor): Autosomal dominant severe congenital neutropenia (ORPHA:486, occasional)
- HLA-DRB1 (major histocompatibility complex, class II, DR beta 1): Sarcoidosis (ORPHA:797, very rare)
- IKBKG (inhibitor of nuclear factor kappa B kinase regulatory subunit gamma): Incontinentia pigmenti (ORPHA:464, occasional); incontinentia pigmenti (OMIM:308300)
- IL2RG (interleukin 2 receptor subunit gamma): Omenn syndrome (ORPHA:39041, frequent)
- IL6ST (interleukin 6 cytokine family signal transducer): hyper-IgE recurrent infection syndrome 4, autosomal recessive (OMIM:618523, 2/2)
- IL7R (interleukin 7 receptor): Omenn syndrome (ORPHA:39041, frequent); T-B+NK+ severe combined immunodeficiency due to IL-7Ralpha deficiency (ORPHA:169154, occasional)
- IRF4 (interferon regulatory factor 4): immunodeficiency 131 (OMIM:621097, 1/1)
- IRF8 (interferon regulatory factor 8): immunodeficiency 32B (OMIM:226990, 1/1)
- ITGAV (integrin subunit alpha V): immune dysregulation, neurodevelopmental defects, and colitis (OMIM:621375, 2/2)
- JAK1 (Janus kinase 1): autoinflammation, immune dysregulation, and eosinophilia (OMIM:618999, 11/11)
- JKAMP (JNK1/MAPK8 associated membrane protein): neurodevelopmental disorder with seizures and impaired intellectual and language development (OMIM:621533, 1/1)
- KIT (KIT proto-oncogene, receptor tyrosine kinase): Systemic mastocytosis with associated hematologic neoplasm (ORPHA:98849, frequent)
- NHEJ1 (non-homologous end joining factor 1): Cernunnos-XLF deficiency (OMIM:611291, 1/2)
- NLRP3 (NLR family pyrin domain containing 3): CINCA syndrome (OMIM:607115, 4/6)
- NUDCD3 (NudC domain containing 3): Omenn syndrome (ORPHA:39041, frequent)
- OTULIN (OTU deubiquitinase with linear linkage specificity): autoinflammation, panniculitis, and dermatosis syndrome, autosomal dominant (OMIM:621030, 1/1)
- PDGFRA (platelet derived growth factor receptor alpha): hypereosinophilic syndrome (OMIM:607685)
- PGM3 (phosphoglucomutase 3): PGM3-CDG (ORPHA:443811, occasional); immunodeficiency 23 (OMIM:615816, 9/9)
- PIK3CG (phosphatidylinositol-4,5-bisphosphate 3-kinase catalytic subunit gamma): immunodeficiency 97 with autoinflammation (OMIM:619802, 1/1)
- POLD3 (DNA polymerase delta 3, accessory subunit): immunodeficiency 122 (OMIM:620869, 1/2)
- PSMB10 (proteasome 20S subunit beta 10): Omenn syndrome (ORPHA:39041, frequent)
- RAG1 (recombination activating 1): Omenn syndrome (ORPHA:39041, frequent); Omenn syndrome (OMIM:603554, 3/3); Alpha/Beta T-Cell Lymphopenia with Gamma/Delta T-Cell Expansion, Severe Cytomegalovirus Infection, and Autoimmunity (OMIM:609889, 2/3); 1 more
- RAG2 (recombination activating 2): Omenn syndrome (ORPHA:39041, frequent); Omenn syndrome (OMIM:603554, 3/3); T-B-NK+  severe combined immunodeficiency due to complete RAG1/2 deficiency (ORPHA:331206, occasional)
- RBM8A (RNA binding motif protein 8A): thrombocytopenia-absent radius syndrome (OMIM:274000, frequent)
- RMRP (RNA component of mitochondrial RNA processing endoribonuclease): Omenn syndrome (ORPHA:39041, frequent)
- RNU4ATAC (RNA, U4atac small nuclear): Roifman syndrome (ORPHA:353298, frequent); Roifman syndrome (OMIM:616651)
- RNU6ATAC (RNA, U6atac small nuclear): Mendez-Johnson immunoneurologic syndrome (OMIM:621585, 1/1)
- SLC27A4 (solute carrier family 27 member 4): Ichthyosis-prematurity syndrome (ORPHA:88621, very frequent)
- SLC46A1 (solute carrier family 46 member 1): Hereditary folate malabsorption (ORPHA:90045, occasional)
- SPINK5 (serine peptidase inhibitor Kazal type 5): Netherton syndrome (OMIM:256500, 16/41); Netherton syndrome (ORPHA:634, frequent)
- SREBF1 (sterol regulatory element binding transcription factor 1): hereditary mucoepithelial dysplasia (OMIM:158310)
- SRP19 (signal recognition particle 19): Autosomal dominant severe congenital neutropenia (ORPHA:486, occasional)
- SRSF2 (serine and arginine rich splicing factor 2): Systemic mastocytosis with associated hematologic neoplasm (ORPHA:98849, frequent)
- STAT3 (signal transducer and activator of transcription 3): hyper-IgE recurrent infection syndrome 1, autosomal dominant (OMIM:147060, 65/93); Autosomal dominant hyper-IgE syndrome due to STAT3 deficiency (ORPHA:2314, frequent)
- STAT6 (signal transducer and activator of transcription 6): hyper-IgE syndrome 6, autosomal dominant, with recurrent infections (OMIM:620532, 15/16)
- TBX21 (T-box transcription factor 21): immunodeficiency 88 (OMIM:619630, 1/1)
- TCIRG1 (T cell immune regulator 1, ATPase H+ transporting V0 subunit a3): Autosomal dominant severe congenital neutropenia (ORPHA:486, occasional)
- TET2 (tet methylcytosine dioxygenase 2): Systemic mastocytosis with associated hematologic neoplasm (ORPHA:98849, frequent)
- WAS (WASP actin nucleation promoting factor): Wiskott-Aldrich syndrome (OMIM:301000, 17/53)
- ZAP70 (zeta chain of T cell receptor associated protein kinase 70): Combined immunodeficiency due to ZAP70 deficiency (ORPHA:911, occasional)
- ZNF341 (zinc finger protein 341): hyper-IgE recurrent infection syndrome 3, autosomal recessive (OMIM:618282, 1/11)

Genes in whose patients this phenotype was looked for and not seen (1):
- STAT3 : STAT3-related early-onset multisystem autoimmune disease (OMIM:615952, 0/3)

Further genes annotated to more specific terms (4):
NLRP1, IPO8, CARD9, TRAC

Identifier: HP:0001880
Synonyms: Eosinophilia; High blood eosinophil count; Increased eosinophil count
Parent terms: is a Abnormal total eosinophil count
Child terms with annotated genes: Severely increased total eosinophil count (6)
